Organism: Homo sapiens
Source: Enrichr library ARCHS4 IDG Coexp
Set type: genes whose expression correlates most with the named gene across public RNA-seq samples
Resource: http://amp.pharm.mssm.edu/archs4

Genes (299):
RP11-382D8.5, MYLK3, SLC25A45, CHST12, MTND4P30, ZNF611, ABCB9, PDZD7, SSTR2, EML6, NUGGC, ZNF347, ABCA9, ANKRD36BP2, CTC-281F24.3, ZNF891, FBXO15, MORN3, HDIP1, ZNF8, C2orf92, NPAP1, WTIP, CCDC125, ASPA,
CRYBB2P1, MANSC1, STK33, DOCK8-AS1, CCDC169, FBXL20, LRRC74B, MRPS17P1, MDS2, EFCAB3, EFCAB5, RP11-809N15.3, MYCBPAP, KIR3DX1, TCAF2, KCNE4, SLC52A1, ZNF283, ODF2L, PGM5P2, ZNF490, NPFFR1, DRC8, C2orf81, UNGP1,
PCDHB1, AP006285.2, ANKRD30B, C1orf167, KIAA1328, ZBTB8A, TRIM73, ZNF333, FTO, KCNV1, RNFT2, RP11-307A17.2, TMEM116, ZNF674, HTN1, ASB18, HTN3, PCDHA9, CA5A, LDHAL6CP, ADAMTSL3, ZNF431, PCDHA4, PATE4, SLC35E3,
C12orf76, CMB9-22P13.1, XKR9, HELB, SPACA9, CFAP97D1, CATSPERB, LINC02210, AP006285.1, UQCRHL, TSPAN10, LRMDA, YWHAQP5, INO80C, CRX, ATP9B, GTF2IP7, CFAP92, FAM228B, PGBD4, FAM74A4, DISP2, AGO3, RP11-749H20.3, CATSPERG,
CA5B, FRK, CATIP, CYP46A1, CCDC30, PRSS27, RP1L1, ZNF264, FAM241A, EPB41L4A, WFDC1, TRMT9B, TMEM213, ZNF765, TMEM182, ZKSCAN3, AC110926.4, TOGARAM2, ZNF556, ZNF969P, CYSLTR1, RAD51D, GSG1, PDCD6IPP2, SPATA6L,
ZNF382, C4orf36, ANKRD62, KCNK6, PKD1L2, ZNF557, ZNF26, TLCD2, SPINK9, ZBTB25, ACOT11, IZUMO1, HCAR1, ZNF713, ATXN3, ABCC9, LRRC36, TMEM105, PRR19, PLEKHD1, OPA3, SLC25A16, CNKSR3, SLC25A53, AMD1P4,
CLN5, MPV17L, ZNF37A, PDE11A, RP11-586D19.1, FSIP2, AGBL4, RP11-286N22.8, TCEANC2, ASTN2, ZNF506, GTF2IRD2, F2RL3, GALR1, AC008565.1, HYKK, CDKL5, ANAPC1P1, OR7D2, LHFPL5, ARHGAP28, GADL1, LINC02898, ZNF445, UNC80,
ASB3, RP5-1000K24.2, LYPD5, ZNF716, PDE4C, ZNF785, HAP1, CSF2RA, SHISA9, ATP10B, MRLN, SULT1C2, MCF2L2, CCNB3P1, HMGB1P39, RP11-570L14.1, WDPCP, PARP15, DMAC2L, SLFN12L, GLIPR1L2, FAAP24, SPIRE2, ZNF562, RP11-111M22.2,
YIPF4, ZNF665, CCDC122, ZNF99, RP11-551L14.4, GSTO2, MTRFR, C5AR2, HNRNPA1P54, IZUMO2, ALG11, HLA-L, AL023806.1, ZNF70, MOGAT3, MAS1, LPO, RP11-536C10.3, ICA1L, ZNF383, AC073065.3, CFAP74, RP11-231P20.2, CATSPER2P1, AC111200.2,
C12orf60, CYP3A43, PLA2G4C, ETFBKMT, ZNF766, ZNF442, TMC2, FAM221A, XPNPEP3, KIAA2012, TCF23, AKR1B15, ZNF471, TTC7B, RP11-74M13.4, ZC3H11D, BNIP3P28, RP11-526A4.1, OLA1P3, ZBTB8B, ZNF37BP, ZNF774, NEDD4, RPS6KA5, CEACAM22P,
COX18, CASP16P, ZNF793, DAPK2, SH2D3A, ACKR2, LRTOMT, ZNF835, CFAP69, TMEM192, OR4A14P, P2RX5-TAX1BP3, PPP5D1P, CCDC144A, ZNF583, CYB5R5, SLC9A4, MDM4, INTU, PCDHGA8, CYB5R4, SCLY, USHBP1, EFCAB12, TSLIG3C,
RP11-455G16.1, SLC14A2, KCTD19, OPHN1, KCNC4, FOXL2NB, AC156455.2, HYPK, RP11-153M7.3, ZDHHC15, CTD-2521M24.4, AP4S1, GYG2P1, EPPIN, ADGRD2, PRKN, ZNF670-ZNF695, TMEM212, STEEP1, GNRHR2, IGFL4, WHAMMP3, RILPL1, ADAM32

Gene list: CATSPER2 IDG ionchannel ARCHS4 coexpression
